microRNA set: Exog
Species: Mus musculus
Database: miEAA, NPInter mature

microRNAs (3):
- mmu-miR-1895
- mmu-miR-674-3p
- mmu-miR-540-3p
